Organism: Drosophila melanogaster
Source: FlyBase phenotype annotations (phenotypic class, or the anatomical structure affected)

Genes whose perturbation gives this phenotype (2):
- Mp (Multiplexin): Mp<f07253> PMID:23454281
- park (parkin): park<13> PMID:24192653; park<13> PMID:23620051

Further genes annotated to more specific terms (11):
Creld, htl, jumu, LanB1, Lmpt, polo, prc, sd, Set1, trr, trx

Phenotype: cardial cell
Cell that forms the wall of the dorsal vessel. They are arranged in two medial rows connected by ventral and dorsal adhesion zones, leaving a central lumen (Medioni et al., 2008).
Identifier: FBbt:00007319
Synonyms: cardiac cell; cardiomyocyte
Parent terms: is a dorsal vessel wall cell; part of dorsal vessel
Child terms with annotated genes: larval cardial cell (10); adult cardial cell (1)
